PCSK9-LDLR complex (GO:1990666)
Mus musculus, miEAA, GO Annotations indirect mature

microRNAs (6):
- mmu-miR-1941-5p
- mmu-miR-19b-3p
- mmu-miR-223-3p
- mmu-miR-301b-3p
- mmu-miR-3090-3p
- mmu-miR-345-3p
